Organism: Homo sapiens
Source: Enrichr library PhenGenI Association 2021
Set type: genes mapped to variants associated with a trait
Resource: https://www.ncbi.nlm.nih.gov/gap/phegeni

Genes (9):
CDKN2B-AS1, EGFR, POLR3B, RTEL1, RTEL1-TNFRSF6B, SEC61G, SSBP2, TERT, TP53

Set: Glioblastoma
